# Tbx6 (T-box 6) (part 1 of 2)

Organism: Mus musculus
Source: TFLink, small- and large-scale evidence

Targets (3923):
Afdn, Rufy4, Lasp1, Nfatc2ip, Meis2, Tent5b, Zkscan5, Alg3, Ptrh2, Fam234b, Dact1, Tamalin, 4933427D14Rik, Tars3, Sarm1, Hrob, Eef1akmt4, Lrrc8b, Dmgdh, Iqck, Rhog, Trmt1l, Tc2n, Khdrbs1, Gcat,
2010109A12Rik, Phf8, Rer1, Rps16, Cops7a, Rab40c, Jade1, Pcna, Slc35a5, Rph3al, Col19a1, Adck1, Mis18a, Serbp1, Kxd1, Acan, Bod1, Retsat, Tma7, E2f2, Bloc1s1, Acbd5, Pum3, Fcho1, Entpd1,
Lman1, Mettl3, Fam124b, Brca1, Atf7ip, Mbd5, Ulk1, Six4, Rps15a, Clec10a, Rpa1, Ccdc88a, Ptgs2, Slc41a1, Cmtr1, Atxn7l2, Cxcl14, Nt5c2, Arhgap21, Ifrd1, Erich1, C2, Galk2, Polr1g, Prune2,
Zfp672, Dhdh, Acvr1c, Scai, Rbm39, Igsf9, Ctdsp1, Kdelr1, Wdr6, Cdc34, Ppp1r8, Gnb1, Hipk2, Gm37240, Zfp365, Faim, Rbm48, Mrpl24, Mettl1, Frs2, Nrl, Kif21b, Tbc1d1, Ppm1h, Timm23,
Elac2, Mrpl13, Bcl2l13, Inpp5f, Fign, Scrn2, Caps2, Lratd1, Tra2a, Lcp1, Krcc1, Miga2, Phkg2, Snx10, Sirt2, Dvl1, Nudt18, Kmt5a, Dpcd, Sec16a, Mgme1, Gm43738, Zbtb24, Ssmem1, Qtrt2,
Lpar2, Slc43a2, Tcta, Zfp354a, Uqcc4, Ccdc93, Mrpl1, Ddx25, Tsnaxip1, Dzank1, Fkbp4, Ddx20, Gins1, Dpagt1, Spop, Pde10a, Tardbp, Ginm1, Kcnmb1, Csnk2b, Fbxo11, Kifc2, Galc, Nif3l1, Brd10,
Pheta1, Mc5r, Id1, Kdm1a, Erg28, Atg3, Slc52a3, Exoc7, Psmd4, Ifitm1, Nufip2, Lsm7, Abraxas2, Eya2, Mrps18a, Fryl, Mmp21, Trim62, Cox4i1, Ift70b, Dcaf13, Trim37, Prdm4, Nme7, B4galt3,
Krabd3, Ciao1, Mis18bp1, Tmcc3, Pcyt2, Rpl7l1, Dpysl5, Tbc1d22a, Upf3a, Recql, Slc15a4, Proca1, Large1, Nfib, Arhgef19, Clk4, Gpld1, H2ac8, Ccdc92, Aasdh, Dhx37, Drg1, Rasd1, Kansl1, Fbn1,
Ltn1, Dbt, Phlda3, Mtmr14, Sdhd, Smad7, Matcap1, Slc9a1, Klhl28, Abcb7, Efl1, Lta4h, Coa8, Pde9a, Lrrc38, Selenoo, Ccnd2, Pxn, Sec62, Gpx1, Cdon, Rad1, Gcc1, Chaf1b, Rorc,
Gatd3a, Tango2, Kcnh7, Reep2, Mrps27, Prpf4, Zmym4, Il16, Myh14, Matr3, Rbm8a, Snrpe, Rem2, 2210016L21Rik, Dedd, Ube2s, Vta1, Tpp1, Gemin4, Klhl21, Rab5if, Ncam1, Mknk2, Cdc25c, Fmn2,
Taf5, Slc30a1, Cyp39a1, Brms1, Pitx2, Mettl9, Amotl2, Pde7a, Ints5, Gpn2, Gm10447, Usp8, Hspg2, Cdin1, Dhx15, Cic, Rbm4b, St6galnac6, Dnttip1, Shmt1, Hnrnpc, Kif13b, Phip, Srsf5, Klf5,
Pigc, Rnf139, Pik3r3, Vps16, Lss, Prrc2c, Septin11, Brd2, Pdcl3, Lrrc27, Pop5, Cdk14, Ddx54, Pxk, Taf6, Eprs1, Usp18, Snip1, Chd1l, Tti1, L3mbtl3, Mthfr, Zdhhc13, Zfp444, Riiad1,
Flad1, Stt3b, Anapc15, Atp6v0e, B3galt4, Nras, Sap30bp, Smim20, Pomgnt2, Klhl36, Zfp37, Dyrk1b, Slc31a2, Zfp748, Tmbim6, Rassf1, Got2, Six5, Marchf8, Topbp1, Mmp11, Rhob, Msantd3, Thoc1, Hspa2,
Chp1, Nek11, Clpx, Med1, Uhrf1, Ogfod1, H2ac11, Dlgap4, Lrrc51, Cmss1, Wbp11, Ttc9c, Ikbkb, Ppp2r5b, Fbxo34, Shank1, Mrpl50, Rad52, Gaa, Cdkl2, Rpl27, Dctn2, Cabcoco1, Gtf2e1, Wdr25,
Snapc5, Slc26a6, Abr, Fbln1, Slc72a1, Ctbp1, Bdp1, Cnot1, Poll, Zbtb22, Klhdc9, Ciroz, Grb2, Cog8, Hsph1, Xpo1, Coq5, Apobr, Zfp87, Zfp82, Tuba1b, Fgf1, Glul, Trmu, Htr6,
Txnip, Zfpl1, F12, Pard3, Snrpd1, Ephb4, Thbs3, Atf4, Clcn5, Bcl7c, Nop2, Aprt, Otulin, Galnt18, Nfx1, Ndufb5, Dlx6, Gnb4, Vav2, Tomm40l, Dynlt4, Mrpl16, Cep152, Bag6, Dnajb9,
Itln1, Ccdc50, Ap5m1, Tex30, Slc12a6, Zscan25, Gm826, Esco2, Gnai2, Kcnk2, Fbxo5, Baiap2, Mycbp2, Uri1, Mtss2, Tdg, Ddx23, Foxo1, Slc44a3, Pa2g4, Metap1d, Qtrt1, Wdr74, Cog2, Srsf3,
Nprl3, Cndp2, Rps3a1, Kansl2, Eif4a1, Zfp566, Chd2, Pold3, Adprs, Exosc3, Ubald1, Xbp1, Fam13c, Pnp, Nr2c2ap, Jmjd8, Nptx2, Eif4e, Dnaaf3, Kbtbd8, Hars2, Pih1d2, Cherp, Hnrnpa3, Henmt1,
Eif2ak1, Nf2, Virma, Arpc2, Sesn2, Gm266, Rpl22l1, Tbc1d10b, Polq, Pcsk1n, Rbm33, Pcm1, Slc6a16, Rabgap1l, Ccdc71l, Dpp8, Rbm19, Ppard, Zscan2, Ssbp1, Pdhb, Kcnn3, Tpt1, Cdc5l, Zbtb7a,
Ighmbp2, 1700056E22Rik, Tpx2, Abhd6, Golga1, Irf8, Glcci1, Fbxl16, Asah1, Aar2, Nsun3, Gmps, Myrf, Azin2, Calm1, Slc12a5, Pde4a, Hycc2, Uqcr10, Cul4a, Arid5a, Ece1, Uros, Cd2ap, Kif24,
Cyp1b1, Carmil1, Lama5, Gcdh, Lrig1, Arhgef2, Trap1, Pheta2, Slc35e2, Smim11, Mettl22, Vps37b, Apex1, Itga1, Aasdhppt, Actr3, Zfp658, Gbf1, Dpy30, Msgn1, Asns, Eif2ak3, Tmeff2, Pomgnt1, Gnl3l,
Zfyve1, Nudt7, Tcf4, Nucks1, Chka, Cpq, Pigv, Syngr2, Samm50, Arl8b, Cfap97, Lins1, Abl2, Rps21, Psma1, Atad2, Scd1, Tbcel, Smpd1, Adnp, Glce, Ints2, Kbtbd3, Rbm18, Bap1,
Vdac3, Agbl3, Igsf8, Stk38, Mrps16, Atp1b3, Slc25a33, Agtr1b, Sned1, Herc1, Mrps18b, Aph1a, Hspa4, Sh3rf1, Ndufb3, Nsfl1c, Cep128, Peli1, Snrnp35, Polr1has, Hsf4, Enpp1, Mdm2, Gna14, Cdk5rap1,
Ntn1, Hspa8, Itpa, Tial1, Fn3k, Lhx5, Rpl15, Med30, Tyro3, Ckap5, Borcs7, Vps29, Plekhj1, Scnm1, Gps1, Gli1, Aaas, H2ac13, Npcd, Rasgrp3, Nkx2-2, Stx18, Atxn2, Slc26a2, Pdcd10,
Setd3, Ate1, Duoxa2, Mpc2, Pitx3, Itpr3, Kmt5c, Zfp367, Sppl2b, Mcph1, Qsox2, Trmt5, Derl2, Raf1, Cdkl3, Zfp280b, Ap5z1, Ttc21a, U2af2, Ptprs, Dmrta2, Lrp11, Pole4, Tnks2, Cpox,
Glyr1, Cdhr4, Nrg4, Dbf4, Podn, Pex1, Ap2b1, Kcnab2, Slc25a29, Tbx3, Clic5, Prss53, Stk16, Fau, Ccnd3, Ap5s1, Ercc8, Ndufb2, Jam3, Eef2kmt, Hoxb6, Prkn, Alas1, Fubp3, Gfus,
Opn3, Zmat4, Trappc6a, Nrf1, Dync1i2, Cmya5, Arnt, Limch1, Mapk1, Radil, Krt19, Phlpp1, Exosc7, Hira, Rab18, 9430015G10Rik, Atp8b5, Lamtor4, Irf2bp1, Npb, Susd2, Irak4, Slco3a1, Iqcg, Haus2,
Klhdc8b, Calcoco1, Tmem161a, Terf1, Msl3l2, BC024978, Trappc10, Pask, Trim26, Mrs2, Hnrnpa2b1, Zdhhc21, Oat, Mesp2, Fbxo16, Ubr2, Carmil3, Marcksl1, Phb1, Cwc22, Gpd1l, E2f7, Ccni, Kcnb2, Nbr1,
Qtgal, Desi2, Pprc1, Mmgt2, Zfp959, Bcar3, Zfp628, Ppp1r15b, Socs2, Mrrf, Atp6v0b, Nasp, Wdr24, Sh3bp5l, Dll3, Ndufab1, Exd1, Oxsr1, Neurl1a, Fndc11, Marchf6, Cdc42se2, Ap2a1, Anapc10, Fam149b,
Sdhaf3, Stx6, Orc1, Foxc1, Eif2s2, Myo7a, Nphp3, Aurka, Homer1, Oip5, Rfesd, Agpat2, Herc3, Tspoap1, Rabep2, Tmem79, Cant1, Nol11, Parp3, Ccdc125, Trappc11, Bloc1s3, Rab1a, Nup155, Dclre1b,
Jmjd1c, Ddah2, Fgfr1, Zscan22, Gng13, Irf6, Tspyl3, Taf8, Slc16a3, Nek9, Kntc1, Elf2, Mims1, Msc, Lrr1, Vmp1, Chd9, Gdi2, Tspan9, Eif2b4, Nfic, Rita1, Zfp251, Cdkn2a, Slc60a2b,
Ntrk3, Iws1, Serp1, Zbtb40, Rwdd3, Sphk2, C1qtnf12, Fam219b, Naa60, Tcf7l2, Utp25, Jpt2, Atl2, Cdc14a, Kifc1, Zfp687, Cln3, Heatr1, Nol8, Stag1, Zfpm2, Zfp28, Stam, Usp32, Gorasp2,
Hs6st1, Rbx1, Cd47, Ptprk, Cep104, Inka1, Def8, Xrra1, Ppp1r10, Tedc2, Stambpl1, Pkd2l2, Ccnc, Cracdl, Pgm2l1, Nagk, Gsk3b, Nsg2, Syp, Efna3, Sema6a, Olig1, Erlin2, Npm3, Fbxo38,
Gspt1, Vapa, Tent4a, Arrb1, Pigg, Zpbp2, Ap1ar, Inpp5b, Ppp1r3c, Ripply1, Rpl37, Dnajb4, Tkt, Nrxn3, Vat1l, Rce1, Crtc3, Rdh14, Supv3l1, Il11ra1, Rusc2, Akip1, Prpf19, Wnt2b, Actr10,
Saxo2, Ipo9, Brk1, Pcdhgc3, Pkdcc, Sertad2, Slc16a13, Rbks, Neu1, Bzw1, Fam53b, Anp32e, Fars2, Stk40, D930048N14Rik, Fam163b, Sfrp4, Hgs, Tgds, H2ac23, Sec24c, Tex2, Washc5, Man2c1, Mzt1,
Rad18, Schip1, Pafah2, Dnajc4, Spo11, Cdk5r1, Rack1, Snx17, Slc9d1, Prpf38b, Rangap1, Cdca8, Trip13, Rps6kb2, Safb, Kcnk5, Inafm2, Tle6, Dpp3, Pik3ap1, H4c1, Wdtc1, Fbxo43, Smdt1, Chd7,
Maml2, Ppdpf, Ccne2, Vps9d1, Cdk1, Fgfr3, Pm20d2, Paip2, Zfp646, Sox12, Srl, Uaca, Gfm1, Rheb, Polr3f, Zfp661, Colec12, Mlh3, Pemt, Rbm11, Zmym6, Ube2r2, Ppp2r5e, Rpp30, Phf5a,
Gnpda1, Eif4g2, C2cd3, Ccp110, Iqce, Ube2q2, Mrpl54, Ipo7, Ptprn, Cntrob, Abcf3, Tfr2, Zmiz1, Ccdc51, Pgd, Cpne2, Naa38, Arid1a, Fndc3b, Mtg2, Sbds, Stox1, Nck1, Tcf7, Vps13c,
Ehmt2, Asb7, Gtpbp1, Bcl2l2, Sh2d5, Cox5b, Arfgef2, Ndufa12, Ing1, Tmem245, Bicd2, Aldoc, Kansl3, Spdya, Tomm20, Btbd6, Efnb3, Tdp1, Irf3, Lrrc59, Coq9, Abhd2, Dennd4b, Vps26c, Mga,
Smg7, Zfp668, Dnmt3a, Brd1, Samd3, Agpat3, Klhl22, Gm43552, Irf1, Ergic3, Isg20l2, Nsmce4a, Ndufb10, Rsrp1, Map3k3, Ash2l, Tipin, Brpf1, BC051142, Ppp1r12b, Kdm2b, Napb, Phc2, Clstn3, Lmcd1,
Vps50, Has3, Lrrcc1, Mrps26, Cfap410, Rcc1, Nuak2, Etfa, Ppia, Eomes, Nedd1, Macroh2a1, Sertad3, Galt, U2af1l4, Nuak1, Tnfrsf1a, Ankrd44, Ddx52, Spsb1, Acsl3, Kat8, Smim8, Cbll1, Zfp212,
Arf3, Hoxa2, Aco2, Krit1, Npc1, Dync2i1, Bach1, Timm21, Fam168a, Arf4, Naga, Yipf3, Ciao2a, Mllt11, Emc2, Ap3b1, Rusc1, Rapgef6, Exoc4, Fbln7, Vps26b, Rad51b, Tmem9b, Rpl35a, Ino80e,
Eif1, Cstf3, Tubg1, Fuom, Lsm5, Gm10644, Zcwpw1, Scp2, Fnbp4, Zfp850, Lrsam1, Cpeb4, Sart1, Gstm6, Cby1, Ccdc47, Fzd10, Arhgef15, Mphosph8, Rnf145, Espl1, Ap1b1, Dtwd2, Acer3, Stat5a,
Prkab1, Rpl9, Tada2b, Epg5, Kirrel1, Col13a1, Ing3, Tmem68, Tbc1d8b, Prdm15, Chmp2a, Ubxn11, Atp5f1c, Mthfd2l, Casc3, Ctnna1, Stk36, Cnep1r1, Sh3bgrl2, Mapkapk5, Smad1, Aldh4a1, Dhdds, Gm10941, Afg1l,
Borcs6, Socs4, Rfc3, Ttc14, Lmtk3, Me2, Glis1, Plk2, Phf14, Dyrk1a, Pnpla2, Lcor, Wdr90, Hoxb3, Mrpl17, Zic1, Ece2, Gapdh, Sumo2, Plpp6, Dennd1a, Sars1, Ankrd10, Bbs9, Ubfd1,
Cyp51, Tvp23b, Aff1, Ccdc57, Plxdc2, Qki, Eif2b3, Gipc1, Rsrc1, Gne, Tpbg, Atp2b1, Zfp13, Commd1b, Elp3, Gstm1, Txndc16, Clp1, Ppp1r13l, Ero1b, Bod1l, Rab36, P3h1, Hc, Pde4b,
Bend4, Ubxn2a, Cpsf6, Mecr, Vdac1, Ro60, Supt3, Sfpq, Nme6, Siral2, Srrm4, Mapk8, Cbs, Col6a1, Nop58, Grb10, Psmd1, Fmn1, Micall2, Prelid1, Zfp292, Polr3gl, Srsf10, Echdc1, Nedd4,
Camta1, Nrbf2, Atp6v1g1, Dcaf1, Nudt14, Ogdh, Zfp40, Lysmd1, Klhl12, Uap1, Btbd8, Usp2, Poglut1, Tcf3, Eif2a, Man1c1, Csnk1g2, Asrgl1, Rps6ka1, Tctn1, Lhfpl2, Cad, Mnat1, Dgat1, Rcn3,
Slc66a3, Dnm1, Mlf1, Hells, Cct2, Ppcdc, Ppp1cb, Wwtr1, Edc3, Armh1, Kpna6, Capn10, Far1, Arhgap24, Cdc37, Prkcd, Basp1, Supt20, Phkb, Ido2, Stmn1, Fmc1, Ccdc22, Sap25, D330020A13Rik,
Ubp1, Akt2, Sgsh, M6pr, Rras, Ccdc181, Snrnp200, Tnfaip3, Dmwd, Mxd4, Zkscan17, Btg2, Mdh1b, Lmbrd2, Rbbp6, Terf2, Golph3, Airim, Uggt1, Hexd, Zbtb11, Adam33, Ptpn3, Cpsf1, Jade2,
Gse1, Lrrc28, Slc33a1, Ints10, Acer2, H2ac22, Drc2, Mmachc, Arid4a, Dmpk, Megf9, Bub1b, Ube3b, Sympk, Tbc1d32, Hmcn1, Bcl2l12, Zfp316, Pigo, Braf, Atp8b1, Jmjd4, Ephb1, Stn1, Ube2h,
Gltp, Dcaf15, G3bp1, Phyhipl, Myo18a, Ndufa5, Gls, Cuta, Tpi1, Ccdc24, Igsf9b, Hspb9, Ranbp10, Cipc, Fam193a, Acad9, Poldip2, Resf1, Bag5, Cib1, Zswim5, Ggnbp1, Stard9, Yars1, Kif15,
Cpa2, Phf7, Rgs2, Gipr, Slc25a39, Eml2, Clta, Rap1gap, Gpr19, L3mbtl2, Dnajc30, Josd2, Mettl8, Bend5, Abl1, Rpl3, Zfp655, Htra2, Myo15a, Mthfd1, Wdr82, Dmtn, Rabac1, Dut, Fmnl2,
Hist1h2ap, Sigmar1, Usp36, Crebzf, Pggt1b, Arb2a, Fig4, Tmx3, Rbm25, Rhbdl3, Hes7, Trmt1, Nkiras2, Bmpr1b, Inpp5a, Ranbp3, Hirip3, Sh3bp1, Fh1, Elp1, Atoh8, Elmod3, Zfp69, Ptma, Syn1,
Rmc1, Ddit4, Gosr1, Mafk, Chrne, Gpaa1, Map9, Phf19, Tsku, Gm26920, Tor1aip1, Rfx1, Lrrc75a, Nudt13, Mettl25b, Bclaf1, Tiprl, Lyrm4, Dctn4, Vps37a, Slc30a6, Pgs1, Nbeal1, Spint2, Mycn,
Pdzk1ip1, Pnpla7, Ap2s1, Pde8a, Rps6ka5, Hsp90b1, Ubr1, Aacs, Sf1, Mis12, Cmklr1, Sfswap, Slc38a10, Ahdc1, Ppib, Gatad2a, Arg1, Pygo2, Rad9b, Zswim6, Malsu1, Zfp800, Prex1, Bmyc, Slc2a3,
Abce1, Bhlha15, E2f1, Ap2m1, Pdia5, Cyth1, Slc25a32, Ajuba, Zbed6, Ewsr1, Gadd45a, Srp68, Mfhas1, Nop16, Tmem219, Golt1b, Nim1k, Blmh, Por, Plcb4, Dnajb14, Gtf2h5, Umodl1, Trmt10a, Ahcyl1,
Dcaf6, Gnl1, Mrpl28, Zcchc24, Mplkip, Ppp1r12c, Noa1, Tmem179b, Sp3, Lrig3, Tbccd1, Fut10, Mrpl34, Rabl6, Sez6l2, Emc8, Dnai1, Rpl22, Pgc, Nfxl1, Tmtc4, Zc3h8, Zim1, Rnf217, Pacc1,
Txnrd1, Gpbp1, Zmynd10, Eapp, Rpl36a, Nkapd1, Cep112, Spdye4b, Zfyve21, Fdx2, Dync2h1, Isoc2a, Dnttip2, Scrt2, Rev1, Nubpl, Ticam2, Atg2b, Cep85, Ipp, Ctnnbl1, Timm10b, Tedc1, Cep295, Gna11,
Med24, Celf1, Atp5f1e, Specc1l, Zfp213, Cd63, Wfdc3, Psmb7, Rbfox2, Rapgefl1, Zc3h11a, Itgb3bp, Copa, Enah, Sgsm2, Casp8ap2, Nudt6, Gata3os, Pkd1, Hoga1, 5730596B20Rik, Capn7, Lamtor5, Lsm2, Lnpep,
Ubxn4, Efna1, Ext1, Fzd1, Myo9b, Sema3c, Tbx18, Slc25a11, Rfk, Mrgbp, Fbxw9, Gramd1c, Cct4, Rffl, Btbd7, Adgrg5, Pwwp2a, Ftsj3, Axin2, Blcap, Timm22, Gtf2e2, Exoc3, Sel1l, Mboat2,
Aatf, Mttp, Dusp10, Midn, Ndufa7, Ttc13, Dcaf11, Kdm1b, Appl2, Dio1, Pex3, Ubxn6, 4930524J08Rik, Surf6, Tmem229a, Utp14b, Ist1, Zbtb3, Magoh, Frg1, Pdzd2, Sf3a2, Cdkn1a, Ficd, Inip,
Ect2l, Ppil4, Pianp, H2bc4, Pdk1, Srsf6, Foxb1, Ubr7, Lrrc63, Aste1, Cenpp, Emc7, Polr1c, Rubcn, Mocs1, N4bp3, Bora, Mcm3ap, Ccdc14, Gen1, Adcy3, Zfp622, Ormdl3, Snrpc, Ccdc127,
Vamp4, Mre11a, Satb2, Golgb1, Ap3d1, S1pr2, Vps41, Prox1, Ccdc97, Nus1, Cnot6, Gucy1b1, Fbxo21, Tmsb10, Cdca2, Atxn7, Celsr1, Ubald2, Slc26a11, Ube2f, Jarid2, Camk2d, Ect2, Fhit, Slc3a2,
Lsm14b, Shank3, Zc3h15, Klhl26, Cops4, Gtf2i, Crygn, Gzmk, Urm1, Setd1a, Cog5, Qsox1, Pcyt1a, Arrdc4, Drc3, Lin7b, Ephb6, Irak2, Slc35b3, Ascc3, Cdan1, Tomm6, Tef, Exoc5, Dclk1,
Nup54, Ndufa6, Ppig, Tbce, Serhl, Podxl2, Aif1, Ccdc28a, Septin9, Capn15, Emg1, Ipo11, Dagla, Mllt3, Cep55, Rida, Ttc38, Polr1e, Kcnd2, Ccdc15, Insm1, Plin3, Selenok, Per2, H2ac7,
Tcf20, Gm20708, Slc25a26, Adamtsl5, Insig2, Dbil5, Tbk1, Trim59, Sfn, Slc35e1, Armh3, B3gnt2, Ablim2, Echs1, Syngap1, Zfp346, Zscan20, Spata6l, Ube3c, Tcf12, Cep72, Fxyd7, Spsb2, Golga7, Kbtbd6,
Rpl18, Mterf2, Dhx38, Gigyf2, Cyb5b, Tmem50b, Ccne1, Mrpl49, Or2b11, Tmem127, Tapbp, Notch4, Kif5c, Rnf34, Hars1, Tesmin, Fcgbp, Zfp334, Ppp3ca, Trub1, Kat14, Ntf5, Cdk5rap2, Ift122, Dusp4,
Rsbn1, Cdc7, Spidr, Mtch1, Fbxo45, Rtel1, Rasal2, Prcp, H3c2, Gmpr2, Togaram1, Mospd3, Tfpi, Lemd1, Fam107b, Rps11, Elp6, Nap1l1, Cd164, Sirt4, Apc2, Pnkd, Vps53, Prkci, Scamp5,
Zfyve9, Rnf113a2, Bcar1, Gng3, Mov10, Gtpbp2, Dffb, Pced1b, Rapgef3, Tm9sf4, Cacnb3, Ykt6, Cdc42bpg, Cdca5, Rab3gap2, Bnipl, Rab22a, Apmap, Akap11, Ube2d2a, Ap3m1, Fabp5, Vav3, Aldh1a2, Uqcrq,
Igsf5, Dnajb1, Guf1, Mafg, Pcmt1, Slc39a11, Pdp1, Rab8b, Rab6a, Arpc5l, Pabir1, Tsc22d1, Rnf39, Gm5475, Parp6, Atg16l2, Gphr, Rhobtb2, Fcnb, Cuedc1, Fbxw7, Hddc3, Scg3, Kif18b, Sv2c,
Il10rb, Efcab7, Psmd14, Lin7a, Lima1, Brme1, Morn1, St8sia1, Dcaf10, Nphp4, Slc25a22, Tm2d3, Racgap1, Cycs, Lhpp, Dym, Rps19, Zbtb25, Babam2, Bcas3, Sc5d, Crtc2, Nsmce2, Klf2, Cish,
Mertk, Gnas, Zkscan3, Lclat1, P3h4, Fgfr2, Ccdc82, Slco4a1, Dab2ip, Tle3, Wnt5b, Dtl, Usp28, Adgrg7, Vgll4, Tex14, Ddx27, Efemp2, Psmb4, Ankrd40, Abcf1, Glt28d2, Il1rapl2, Dhrs9, Mtrr,
Dnajb5, Tcea3, Zc3h12a, Engase, Ints1, Ythdf2, Rps28, Izumo4, Bace1, Ccdc186, Utp6, Tab1, H2bc21, Tsr1, Cenpu, Ptp4a1, Sil1, Nme4, Galnt13, Nfkbib, Kdm4d, Pde4d, Hnrnpk, Lin28a, Mob3a,
Gdf9, 2010315B03Rik, Foxh1, Akna, Ttc8, Sox8, Vps18, Derl3, Mrps5, Nolc1, Atp6v1a, Rexo2, Traip, Cip2a, Rft1, Fbxw2, Acin1, Kidins220, Psmc5, Nip7, Ip6k2, Frzb, Cntrl, Gmppa, Cpt1b,
Secisbp2l, Mapre2, Smc5, Fcgr4, Pus3, Commd1, Ift172, Ralgapa1, Rbm4, Kin, Txnl1, Kcnj8, Atp13a2, Fstl5, Tmem108, Esrra, Trnau1ap, Pex6, Rnf115, Ccno, Taf6l, Gins3, Slc16a10, Trip12, Arrdc1,
Inhca, Sdhc, Zfand3, Dnajc12, Cxcl17, Map4k1, Hace1, Mtbp, Usp6nl, Tor1aip2, Zfp51, Mindy1, Atp5mj, Macrod2, Arl6ip4, Zcchc9, Entpd6, Stk11ip, Pdpk1, Fkbp1a, Alkbh7, Chmp4b, Cth, Adpgk, Gm49342,
Cfap61, Anp32a, Nynrin, Mypop, Acp2, Lysmd3, Kif26b, Ndufaf2, Arid3b, Nusap1, Ogfr, Trmt13, Gata6, Arl4d, Hmgn2, Lck, Bltp1, Rad51c, Limk2, Recql4, Dhodh, Parvb, Dpm2, Ss18l2, Doc2g,
Mettl18, Tpp2, Jdp2, Ino80, Rab43, Tmem184a, Arl2, Dedd2, Cd2, Isl1, Trp53bp1, A730061H03Rik, Psme3, Dnajb12, Snapc3, Calr, Fst, Elp5, Eloc, Txn2, Gad2, Itprid2, Tmem222, Cnpy4, Zfp260
